Organism: Homo sapiens
Source: TFLink, small-scale evidence

Targets (4):
- MAOA (monoamine oxidase A): inferred by curator [TRRUST]; PMID 29087512, 22169038
- GATD3 (glutamine amidotransferase class 1 domain containing 3): inferred by curator [TRRUST]; PMID 29087512, 21573214
- ASCL1 (achaete-scute family bHLH transcription factor 1): inferred by curator [TRRUST]; PMID 29087512, 21573214
- HES1 (hes family bHLH transcription factor 1): inferred by curator [TRRUST]; PMID 29087512, 21573214

Transcription factor: NHLH2 (nescient helix-loop-helix 2)
